Organism: Mus musculus
Source: MSigDB 2026.2.Mm, GO biological process

Members (46):
Pdgfb, Mdm2, Ddit3, Dock5, Agt, Nox1, Enpp1, Mir504, Adamts1, Prnp, Igfbp5, Smo, Iqgap1, Pak1, Drd4, Fat1, Atp7a, Ptpn1, Pcsk5, Myocd, Lrp1, Rhoa, Prkg1, Ssh1, Grb10,
Kcnn4, Nrp1, Tpm1, Nfe2l2, Dock7, Ddr2, Ager, Xbp1, Tafa5, Gna12, Myo5a, Dock4, Tert, Map3k7, Adipoq, Myh9, Mef2c, Nr4a3, Tlr2, Fgf9, Gna13

Set: GOBP_VASCULAR_ASSOCIATED_SMOOTH_MUSCLE_CELL_MIGRATION
vascular associated smooth muscle cell migration
Exact source: GO:1904738
